establishment of mitotic spindle localization (GO:0040001)
Caenorhabditis elegans, WormEnrichr library GO Biological Process AutoRIF Predicted zscore

Set type: genes predicted for the term from their co-expression with genes already linked to it

Genes (200):
mex-1, ZK616.5, ent-5, set-17, zif-1, spat-1, hpo-40, cpb-3, inpp-4B, kin-4, egg-3, fsn-1, T09B9.1, M01E5.3, ccz-1, zim-2, inx-22, ZK688.5, tric-1B.2, M01B12.4, atx-3, cdc-48.1, puf-11, xnd-1, rnp-8,
cyb-2.1, zipt-11, mes-1, F23D12.2, rpt-1, gon-14, mex-5, C27D9.1, C05C10.5, W06B4.1, tbc-2, C27C12.3, F26G5.1, cpg-1, sup-17, meg-1, tbp-1, sqv-5, let-99, cyb-2.2, pie-1, puf-3, puf-6, egg-6, F19B10.5,
B0261.7, fbxa-170, meg-4, C50E3.5, ced-3, F31B9.3, sun-1, lin-36, nprl-3, T05H10.1, era-1, tbc-20, C09H10.5, rpn-1, cdc-25.1, wago-1, tag-266, deps-1, R04D3.3, T11G6.5, C48B4.9, aka-1, gls-1, oma-2, hmg-20,
tdc-1, rict-1, gyg-2, maco-1, R02F2.4, ufd-3, rcor-1, Y73B6BL.23, pdp-1, ced-2, air-1, ehbp-1, C16C10.1, T12G3.6, icp-1, mcm-2, unc-71, nos-1, daf-18, jmjd-2, samp-1, F55A12.5, skr-17, wdr-4, srdf-3,
let-711, mrp-7, tdpt-1, gex-5, C32D5.10, hxk-1, sel-5, W05F2.3, rpn-7, cpna-3, rad-54.L, ima-2, F07H5.10, pup-2, C01F1.6, wdr-5.3, F26F2.7, pfn-1, rga-3, bath-41, D1044.6, uba-1, ifet-1, snpc-1.2, syp-5,
cec-10, cbd-1, tcab-1, oops-1, dvc-1, prom-1, nemp-1, C50B6.3, mex-6, pgap-1, F26G1.1, puf-5, usip-1, npp-9, apx-1, txdc-15, Y75D11A.3, mei-1, lotr-1, rpt-5, picc-1, F46B6.5, ucp-4, F48A11.4, gld-4,
Y50D4C.6, K09E3.7, ptr-2, C02F12.8, mask-1, npp-8, R05H10.3, gld-3, mbk-2, memi-1, F56C9.3, sumv-1, meg-2, ing-3, mrp-4, R07B7.2, num-1, F45F2.10, H04D03.2, glp-1, zwl-1, gras-1, crml-1, athp-1, F32D1.7,
C04B4.2, chin-1, ZK524.4, mina-1, gpd-1, zyg-11, rad-51, mre-11, ZC53.1, F02E8.4, trcs-2, npp-7, pos-1, lat-1, mip-2, pgm-3, xpo-2, npp-14, memi-3, zipt-7.1, wee-1.3, trcs-1, ran-3, spn-4, F11A10.5
